Compound: L-arginine
Species: Homo sapiens
Database: DSigDB
Evidence: approved drug, PubChem bioassay activity

Targets (2):
- NOS2 (nitric oxide synthase 2): Km 2.8 uM
- CYP1A2 (cytochrome P450 family 1 subfamily A member 2)
